Disease: cerebrocostomandibular syndrome
Species: Danio rerio
Database: Alliance of Genome Resources disease annotations
Description: A syndrome characterized by severe micrognathia, posterior rib and palate defects, and often intellectual disability that has material basis in heterozygous mutation in SNRPB on 20p13.
Identifier: DOID:0111248
Synonyms: CCMS; CCM syndrome; cerebrocostomandibular-like syndrome; cerebro-costo-mandibular syndrome; rib gap defects with micrognathia; SNRPB-RELATED CONDITION
Parent terms: is a autosomal dominant disease; is a intellectual disability; is a syndrome; is a Micrognathism
Evidence codes: IEA electronic annotation

Associated genes (1):
- snrpb (small nuclear ribonucleoprotein polypeptides B and B1): implicated via orthology, IEA based on SNRPB (Hsa), Snrpb (Mmu)
